Gene list: Decreased Urine Magnesium Level MP:0011436
Species: Mus musculus
Database: Enrichr library MGI Mammalian Phenotype Level 4 2024
Set type: genes associated with a phenotype
Resource: http://www.informatics.jax.org/

Genes (20):
- Tpcn1 (two pore channel 1)
- Ptms (parathymosin)
- Myh1 (myosin, heavy polypeptide 1, skeletal muscle, adult)
- Cnnm4 (cyclin M4)
- Mrgpre (MAS-related GPR, member E)
- Fam217b (family with sequence similarity 217, member B)
- Pla2g2d (phospholipase A2, group IID)
- Myo1h (myosin 1H)
- Bmp2k (BMP2 inducible kinase)
- Rxfp4 (relaxin family peptide receptor 4)
- Aqp11 (aquaporin 11)
- Grn (granulin)
- Sprr3 (small proline-rich protein 3)
- Trpm7 (transient receptor potential cation channel, subfamily M, member 7)
- Lpar4 (lysophosphatidic acid receptor 4)
- Dbr1 (debranching RNA lariats 1)
- Mars2 (methionine-tRNA synthetase 2 (mitochondrial))
- Rin3 (Ras and Rab interactor 3)
- Toe1 (target of EGR1, member 1 (nuclear))
- Slc4a11 (solute carrier family 4, sodium bicarbonate transporter-like, member 11)
